# SP1 (Sp1 transcription factor) (part 2 of 9)

Organism: Homo sapiens
Source: UniBind robust binding sites
Method: ChIP-seq peaks with a well-placed motif match, within 1000 bases of a transcription start site; from most of the collection's experiments

Genes with a site, most supported first, continued:
PHKA2, ENSG00000286724, EIF1AX, ACOT9, TAB3, ATP6AP2, CDK16, HDAC6, PIM2, TFE3, MAGIX, PRICKLE3, SYP, TSPYL2, AMER1, AL356317.2, EDA, PGK1, AMOT, SLC25A5, SLC25A5-AS1, C1GALT1C1, HTATSF1, EOLA1-DT, TREX2,
HAUS7, BCAP31, ABCD1, HCFC1, EMD, DNASE1L1, FAM3A, IKBKG, DKC1, LINC01409, ENSG00000291215, PLEKHN1, ISG15, HES4, C1orf159, SDF4, B3GALT6, UBE2J2, ACAP3, PUSL1, INTS11, CPTP, ATAD3B, PRKCZ, PRXL2B,
MEGF6, GPR153, ERRFI1, H6PD, LINC02606, TMEM201, PIK3CD-AS2, UBE4B, CENPS, CENPS-CORT, AL139424.1, SRM, MTOR, UBIAD1, MTHFR, CLCN6, KIAA2013, MFN2, AL096840.2, TMEM51, TMEM51-AS1, FHAD1, EFHD2, LOC124903852, ENSG00000291077,
DDOST, HP1BP3, ID3, HMGCL, FUCA1, AL445648.1, MTFR1L, AL020996.1, RPS6KA1, ARID1A, TRNP1, WDTC1, ENSG00000224311, TMEM222, EYA3, AL353622.2, PHACTR4, YTHDF2, SRSF4, AL354919.2, KHDRBS1, TXLNA, EIF3I, TMEM234, BSDC1,
AK2, AZIN2, ENSG00000233246, ZSCAN20, AGO1, ADPRS, CDCA8, AKIRIN1, BMP8A, PABPC4, HPCAL4, CAP1, ENSG00000259943, SMAP2, RIMS3, CTPS1, P3H1, C1orf50, ENSG00000283580, SLC2A1-DT, ELOVL1, KDM4A, ENSG00000284989, ST3GAL3, CCDC24,
TMEM53, ARMH1, TOE1, MUTYH, PRDX1, AKR1A1, TMEM69, PIK3R3, MKNK1, STIL, CMPK1, SPATA6, ENSG00000290102, NRDC, RAB3B, ORC1, PRPF38A, CPT2, JUN, LOC101926907, ENSG00000290013, PATJ, ENSG00000271200, USP1, JAK1,
MIER1, CTH, USP33, SPATA1, GNG5, SYDE2, C1orf52, PKN2, PKN2-AS1, LINC02609, ENSG00000225446, EVI5, TMED5, CCDC18, BCAR3, ABCD3, AC118469.2, F3, ENSG00000288736, CNN3, ENSG00000235501, RWDD3, RWDD3-DT, AGL, CDC14A,
EXTL2, SLC30A7, EEIG2, GPSM2, CLCC1, PSRC1, ATXN7L2, AMPD2, GNAT2, GSTM3, LRIF1, AL360270.3, DDX20, CTTNBP2NL, WNT2B, SLC16A1, ENSG00000226419, LRIG2, LRIG2-DT, HIPK1, HIPK1-AS1, NRAS, ATP1A1, TTF2, TRIM45,
ANKRD35, PEX11B, GNRHR2, CHD1L, OTUD7B, ANP32E, APH1A, C1orf54, ENSG00000203804, ENSG00000289457, CDC42SE1, CGN, SNX27, TDRKH, TDRKH-AS1, THEM4, S100A4, CRTC2, TPM3, UBAP2L, LTAP1, KCNN3, PYGO2, ENSG00000271380, SHC1,
ZBTB7B, CLK2, LMNA, PMF1, PMF1-BGLAP, ARHGEF11, CD1D, PEX19, USF1, ENSG00000289121, USP21, AL590714.1, ENSG00000289141, NUF2, RGS5, LOC127814295, MPC2, DCAF6, DNM3, RC3H1, RC3H1-DT, RABGAP1L, RABGAP1L-DT, CACYBP, LOC105371622,
MRPS14, Y_RNA, KIAA0040, RASAL2, RASAL2-AS1, ENSG00000230124, LAMC1, RGL1, ARPC5, RNF2, SWT1, TRMT1L, IVNS1ABP, ENSG00000273004, TPR, ODR4, RO60, UCHL5, GLRX2, CDC73, NEK7, KIF21B, AL358473.1, TIMM17A, UBE2T,
ENSG00000228288, AC098934.4, RABIF, ZC3H11A, ZBED6, SNRPE, NUAK2, ELK4, RASSF5, EIF2D, YOD1, CD55, NENF, LOC105372906, FLVCR1, FLVCR1-DT, VASH2, RRP15, BROX, AIDA, ENAH, ENSG00000289602, SRP9, ACBD3, COQ8A,
ZNF678, C1orf35, OBSCN-AS1, TRIM11, AL139288.1, RNF187, ENSG00000279306, RHOU, RAB4A, RAB4A-AS1, ABCB10, URB2, TAF5L, TTC13, ARV1, TSNAX, TSNAX-DT, TSNAX-DISC1, ENSG00000287856, SIPA1L2, ARID4B, GGPS1, TBCE, ERO1B, FH,
ADSS2, DRC8, ENSG00000272195, ENSG00000286747, ENSG00000290683, ZNF672, PGBD2, TAF3, UPF2, CCDC3, OPTN, ENSG00000289266, PTER, TRDMT1, ARL5B, DNAJC1, MSRB2, ENSG00000286924, ENKUR, THNSL1, MAP3K8, ENSG00000289874, ARHGAP12, ITGB1, ITGB1-DT,
FZD8, OGDHL, ENSG00000226200, EGR2, SIRT1, RUFY2, VPS26A, HK1, TACR2, SAR1A, PPA1, SGPL1, ENSG00000289738, SLC29A3, VSIR, PSAP, MICU1, ECD, FAM149B1, MRPS16, ENSG00000227540, NDST2, ENSG00000272916, CAMK2G, AP3M1,
SAMD8, PPIF, ANXA11, TSPAN14, CCSER2, AL844892.2, GLUD1, PCGF5, SORBS1, ALDH18A1, TLL2, TM9SF3, ARHGAP19, ARHGAP19-SLIT1, RRP12, UBTD1, PI4K2A, ERLIN1, MRPL43, TWNK, FBXW4, AC010789.2, KCNIP2, HPS6, GBF1,
ACTR1A, NT5C2, TAF5, STN1, SFR1, CFAP43, CFAP58, CFAP58-DT, DUSP5, SHOC2, BBIP1, GPAM, NHLRC2, DCLRE1A, PRDX3, LHPP, AL731577.2, ENSG00000289280, CTBP2, BNIP3, ECHS1, PAOX, ENSG00000254536, CD81-AS1, TSSC4,
SLC67A1, ZNF195, STIM1, STIM1-AS1, MIR4687, RRM1, TRIM68, FHIP1B, CNGA4, RRP8, ILK, AC091564.2, DENND2B, AKIP1, DENND5A, SWAP70, RNF141, IRAG1-AS1, GALNT18, COPB1, KCNJ11, SERGEF, LDHA, TMEM86A, SVIP,
AC006299.1, ARL14EP, ARL14EP-DT, DEPDC7, FJX1, HSD17B12, PRDM11, ATG13, HARBI1, CKAP5, LRP4-AS1, PACSIN3, DDB2, SLC39A13, SLC39A13-AS1, MTCH2, NUP160, CNOT12, RTN4RL2, SELENOH, ENSG00000254732, DTX4, AP000640.1, STX3, CCDC86,
AP000777.2, VPS37C, FADS1, AP001363.2, ROM1, EML3, B3GAT3, BSCL2, ZBTB3, STX5, STX5-DT, SNHG1, SNORD25, SNORD27, SNORD26, ATL3, RTN3, SPINDOC, TRPT1, NUDT22, FKBP2, LOC114841035, BAD, GPR137, ESRRA,
PRDX5, TRMT112, RASGRP2, MEN1, CDCA5, ZFPL1, VPS51, MRPL49, FAU, CAPN1, CAPN1-AS1, ENSG00000290026, MAP3K11, AP5B1, FIBP, GAL3ST3, SF3B2, SLC29A2, PELI3, BBS1, SPTBN2, TOP6BL, KDM2A, AP003419.2, RAD9A,
NDUFV1, NDUFV1-DT, FAM86C2P, NDUFS8, GLTC1, CTTN, ENSG00000246889, FAM86C1P, ENSG00000291186, STARD10, ATG16L2, ARHGEF17, TSKU-AS1, PAK1, AP003680.1, RSF1, AAMDC, INTS4, DLG2, TMEM126B, EED, ENSG00000288809, TMEM135, FUT4, CEP126,
EXPH5, RDX, PPP2R1B, DLAT, SIK3, AP000936.1, PCSK7, RNF214, RPS25, TRAPPC4, ENSG00000283704, HINFP, CBL, SCN3B, SPA17, SIAE, CCDC15, CCDC15-DT, ENSG00000289631, HYLS1, CDON, RPUSD4, SIRAL1, DCPS, TIRAP-AS1,
ETS1, MIR6090, ADAMTS15, B4GALNT3, AC004803.1, ERC1, ADIPOR2, FKBP4, TEAD4, TSPAN9, PARP11, SCNN1A, NCAPD2, MRPL51, IFFO1, ZNF384, ENSG00000289303, PTMS, TPI1, ATN1, FOXJ2, FAM86FP, AC092745.5, LRP6, CDKN1B,
EPS8, RECQL, GOLT1B, ETNK1, ETNK1-DT, KRAS, AC087239.1, ENSG00000289928, MED21, STK38L, CAPRIN2, LINC00941, AC010198.1, PKP2, ALG10, GXYLT1, PUS7L, IRAK4, SCAF11, ENSG00000289046, RAPGEF3, SLC48A1, VDR, ENSG00000269514, ZNF641,
AC090115.1, KANSL2, ARF3, ENSG00000272822, PRKAG1, KMT2D, ENSG00000258017, TUBA1B, TUBA1C, ENSG00000258101, NCKAP5L, BCDIN3D-AS1, SMARCD1, ATF1, SMAGP, SLC4A8, KRT8, KRT18, EIF4B, TNS2-AS1, SPRYD3, IGFBP6, RARG, ATF7, ATF7-NPFF,
CALCOCO1, HNRNPA1, ENSG00000289154, ENSG00000289854, ITGA7, CD63, CD63-AS1, ORMDL2, SARNP, CDK2, PMEL, AC025162.1, IKZF4, ERBB3, RPL41, ESYT1, SMARCC2, RNF41, CS, ENSG00000257303, TIMELESS, PTGES3, NAB2, PIP4K2C, AGAP2-AS1,
CDK4, USP15, MIR6125, MON2, SRGAP1, RASSF3-AS1, SAXO6, RAP1B, ENSG00000289173, MDM2, CPM, CCT2, RAB3IP, RAB3IP-DT, KCNMB4, RAB21, ENSG00000258048, METTL25, CCDC59, TMTC2, AC091214.1, CEP83, CEP83-DT, IKBIP, APAF1,
ACTR6, WASHC3, GLT8D2, HCFC2, CHST11, CRY1, AC078929.1, ISCU, FAM222A, IFT81, ATP2A2, ENSG00000289311, PPP1CC, HECTD4, PTPN11, DRC10, TPCN1, RBM19, TBX3, FBXO21, PEBP1, COX6A1, ENSG00000111780, UNC119B, ACADS,
ENSG00000286493, P2RX4, CAMKK2, ENSG00000286586, TMEM120B, RHOF, B3GNT4, RSRC2, KNTC1, DENR, OGFOD2, ENSG00000256028, SBNO1, MIR8072, RILPL1, TMED2, ENSG00000247373, TCTN2, ATP6V0A2, NCOR2, DHX37, RAN, ULK1, PUS1, ENSG00000255992,
EP400, EP400P1, PGAM5, GOLGA3, IFT88, LOC105370103, LOC101928764, MIPEPP3, MICU2, TNFRSF19, SPATA13, CDK8, USP12, ENSG00000230641, POMP, ENSG00000289569, SLC46A3, FRY, AL138708.1, NBEA, MRPS31, SLC25A15, WBP4, ENSG00000226519, SMIM2-AS1,
TSC22D1, SLC25A30, ENSG00000251015, ESD, SUCLA2, RCBTB2, AL157813.1, ENSG00000289900, EBPL, SPRYD7, INTS6, DHRS12, ENSG00000231856, CKAP2, CKAP2-DT, PCDH9, AC001226.1, GPC5, ABCC4, TM9SF2, ENSG00000280734, PCCA, ENSG00000274605, ERCC5, IRS2,
RAB20, DCUN1D2, SLC9D1, UPF3A, ABHD4, AC243965.2, PRMT5, PRMT5-DT, ENSG00000258457, ENSG00000259132, ACIN1, RNF212B, BCL2L2-PABPN1, RNF31, PSME2, ENSG00000259529, IPO4, AL136295.17, RABGGTA, AL096870.6, AL096870.8, KHNYN, SCFD1, HEATR5A, HEATR5A-DT,
DTD2, ENSG00000203546, EGLN3, SPTSSA, SNX6, NFKBIA, SEC23A, SEC23A-AS1, DORIP1, ENSG00000258633, PRPF39, PRPF39-DT, FKBP3, RPL36AL, MGAT2, ARF6, SOS2, TRIM9, RTRAF, AL365295.1, BMP4, CGRRF1, KTN1, KTN1-AS1, ACTR10,
PPM1A, SIX1, SYNE2, ARG2, ACTN1-DT, PCNX1, AC004825.2, DCAF4, ENSG00000133961, ALDH6A1, LIN52, DLST, TMED10, AL691403.2, FOS, ENSG00000259687, TTLL5, ERG28, GPATCH2L, AC016526.4, CIPC, ENSG00000259164, NRDE2, LYSET, MOAP1,
ENSG00000259066, BTBD7, UNC79, OTUB2, GLRX5, ATG2B, GSKIP, CCNK, SETD3, ENSG00000289049, WDR20, ZNF839, CINP, TECPR2, CDC42BPB, TNFAIP2, ENSG00000259717, KLC1, ADSS1, AKT1, TEX22, CRIP2, NIPA2, UBE3A, FMN1,
LOC105370759, KATNBL1, SLC12A6, FSIP1, LOC105370941, RAD51, RAD51-AS1, GCHFR, CHAC1, NUSAP1, RTF1, ITPKA, EHD4, PLA2G4E-AS1, TMEM87A, GANC, STARD9, TP53BP1, PDIA3, CATSPER2P1, FRMD5, SORD, SHF, DUT, DUT-AS1,
SECISBP2L, DTWD1, FAM227B, SPPL2A, GNB5, ENSG00000259577, MINDY2, MINDY2-DT, ENSG00000259238, ANXA2, TPM1, ENSG00000259498, APH1B, CSNK1G1, OAZ2, CLPX, PARP16, RAB11A, ENSG00000259347, SMAD3, ANP32A, GLCE, PAQR5, PAQR5-DT, UACA,
PKM, ADPGK-AS1, STOML1, AC090826.2, UBL7, UBL7-DT, ARID3B, ULK3, COX5A, PRMT2IP, MAN2C1, ENSG00000260274, SNUPN, ENSG00000260235, SNX33, FBXO22, TSPAN3, TBC1D2B, SH2D7, LOC646938, CTSH, TLNRD1, CPEB1, ZSCAN2, AKAP13,
MIR7706, SEMA4B, IQGAP1, UNC45A, HDDC3, RCCD1, ENSG00000258384, IGF1R, SYNM, ENSG00000259475, ADAMTS17, CHSY1, POLR3K, SNRNP25, FAM234A, RHOT2, JMJD8, ANTKMT, HAGHL, CIAO3, UNKL, TELO2, IFT140, CRAMP1, JPT2,
MAPK8IP3, TBL3, ENSG00000277602, PKD1, MIR3180-5, RAB26, SNORD60, SNHG19, ENSG00000281010, TRAF7, PGP, ECI1, TEDC2, ENSG00000260874, AMDHD2, PDPK1, ENSG00000260565, ELOB, AC092117.1, PKMYT1, ENSG00000289281, ZNF263, LINC01569, ENSG00000288935, CORO7-PAM16,
CORO7, ROGDI, EEF2KMT, AC026458.2, METTL22, ATF7IP2, NUBP1, ENSG00000289073, DEXI, RMI2, SOCS1, LOC105371083, RSL1D1, ENSG00000263307, NTAN1, NDE1, SMG1, THUMPD1, ERI2, LYRM1, DCUN1D3, ENSG00000291073, ENSG00000258186, METTL9, EEF2K,
POLR3E, PRKCB, RBBP6, ENSG00000262587, LCMT1P1, LINC02175, SGF29, AC020765.2, KIF22, TMEM219, TAOK2, TBX6, YPEL3, YPEL3-DT, CORO1A, SMG1P5, DCTPP1, ZNF764, ENSG00000288983, SRCAP, SRCAP-AS1, BCL7C, MIR762, STX4, ZNF668,
ZNF646, AC026471.1, PHKB, ITFG1, CNEP1R1, TENT4B, IRX3, ENSG00000245694, LPCAT2, OGFOD1, NUDT21, MT2A, NUP93, NUP93-DT, PLLP, USB1, ZNF319, CSNK2A2, CMTM3, CMTM4, PHAF1, FBXL9P, TMEM208, LOC100505942, EDC4,
SLC12A4, ZFP90, SNTB2, PDXDC2P-NPIPB14P, PDXDC2P, ENSG00000290709, AARS1, DHX38, TXNL4B, GLG1, FA2H, BCAR1, TMEM170A, ENSG00000261717, GABARAPL2, KARS1, ENSG00000166848, NUDT7, CMC2, CENPN, ENSG00000286221, C16orf46, ENSG00000245059, HSBP1, CDH13-AS2,
ENSG00000288849, OSGIN1, GSE1, MTHFSD, FLJ30679, ZC3H18, ENSG00000289151, MVD, SNAI3-AS1, RNF166, CTU2, ENSG00000224888, APRT, LOC101927793, ZNF778, ZNF778-DT, SPIRE2, TUBB3, AC092143.2, PRDM7, NXN, INPP5K, PITPNA-AS1, SLC43A2, RILP,
NCBP3, UBE2G1, SPNS2, ARRB2, MINK1, SPAG7, AC004771.4, ZNF594, ZNF594-DT, PIMREG, SLC16A13, EIF5A, ENSG00000224647, KCTD11, TMEM102, CHRNB1, EIF4A1, ENSG00000264772, FXR2, SAT2, NAA38, RNF227, GAS7, SCO1, ADPRM,
PMP22, TTC19, ZSWIM7, NCOR1, ZNF624, AC098850.2, COPS3, NT5M, PEMT, AC020558.1, LLGL1, SACK1G, ENSG00000289453, WSB1, MIR4522, LINC03146, KSR1, POLDIP2, VMA12, ENSG00000258924, SARM1, UNC119, PROCA1, ENSG00000290082, CORO6,
AC104564.2, BLMH, ATAD5, RAB11FIP4, COPRS, ZNF207, MIR632, RFFL, NLE1, GGNBP2, DHRS11, AATF, ACACA, SYNRG, AC243585.2, SOCS7, ARHGAP23, ERBB2, ORMDL3, LRRC3C, AC090844.2, ENSG00000287644, P3H4, NKIRAS2, NAGLU,
ENSG00000266929, MLX, TUBG1, RETREG3, VAT1, LINC00910, ENSG00000288909, MPP3, LSM12, G6PC3, FAM171A2, FZD2, C1QL1, NMT1, DCAKD, ACBD4, HEXIM1, AC142472.1, MAP3K14, EFCAB13, ENSG00000263293, SCRN2, NFE2L1, NFE2L1-DT, TTLL6,
ATP5MC1, UBE2Z, ENSG00000248278, ZNF652, NGFR, MBTD1, UTP18, HLF, PCTP, TRIM25, AC015912.3, DYNLL2, DYNLL2-DT, DHX40, CLTC, AC091271.1, PPM1D, STRADA, CCDC47, DDX42, SMARCD2, HELZ, BPTF, KPNA2, ABCA5,
CDC42EP4, MGC16275, TTYH2, NHERF1, ENSG00000266036, MIR3615, HID1, SUMO2, GRB2, GALK1, TRIM65, AC087289.2, MRPL38, ACOX1, TEN1, TEN1-CDK3, RNF157-AS1, FOXJ1, MXRA7, SEPTIN9-DT, TBC1D16, CCDC40, GAA, EIF4A3, ENSG00000279259,
AC120024.1, ACTG1, FAAP100, NPLOC4, TSPAN10, HGS, ARL16, ARHGDIA, PCYT2, PYCR1, CCDC57, CSNK1D, ENSG00000287737, AC132872.1, LINC01970, CYBC1, AC132938.6, NARF, NARF-AS2, WDR45B, ENSG00000279613, FN3KRP, ENSG00000263063, QTGAL, USP14,
CLUL1, TYMS, ENSG00000176912, MYL12A, AP005329.3, NDUFV2, ENSG00000265257, ENSG00000288939, TWSG1, TWSG1-DT, AP001033.3, VAPA, PSMG2, RIOK3, TRAPPC8, AC009831.1, RMP24, ENSG00000278986, MOCOS, COSMOC, HAUS1, IER3IP1, ENSG00000267228, ENSG00000267322, ME2,
TXNL1, NEDD4L, AC064801.1, PHLPP1, KDSR, KDSR-DT, VPS4B, SERPINB8, LOC105372165, ADNP2, MIER2, SHC2, MADCAM1, BSG, FGF22, MED16, RNU6-9, ARID3A, TMEM259, MIDN, ATP8B3, CSNK1G2, IZUMO4, MOB3A, PLEKHJ1,
SF3A2, GNG7, SLC39A3, ENSG00000267001, ENSG00000288906, TLE6, TJP3, EEF2, SIRT6, YJU2, ENSG00000280247, FSD1, SH3GL1, PLIN5, TIPE1, DPP9-AS1, DPP9, KDM4B, LOC105372253, RPL36, HSD11B1L, MICOS13, CATSPERD, LONP1, DUS3L,
SLC25A23, TRIP10, ZNF557, MBD3L3, MCOLN1, PNPLA6, EVI5L, MAP2K7, AC010336.1, CTXN1, ENSG00000269139, TIMM44, AC010336.8, ELAVL1, ENSG00000289255, HNRNPM, ENSG00000279827, ZNF699, ZNF559, ZNF559-ZNF177, SHFL, MRPL4, ICAM5, RAVER1, AC114271.1,
KEAP1, ATG4D, SLC44A2, ILF3-DT, TMED1, C19orf38, CARM1, KANK2, PLPPR2, ECSIT, ENSG00000289985, ZNF700, ENSG00000267179, ZNF443, ENSG00000268870, ZNF791, ZNF490, MAN2B1, WDR83, DHPS, ENSG00000285589, SYCE2, TRMT1, C19orf53, AC008686.1,
BRME1, CC2D1A, DCAF15, PRKACA, ASF1B, ENSG00000266913, DDX39A, DNAJB1, TECR, MIR639, HACL2, AC005785.1, TPM4, C19orf44, CALR3, MED26, ENSG00000141979, SIN3B, MAP1S, FCHO1, RPL18A, MAST3, MPV17L2, AC005759.1, KXD1,
UBA52, COPE, DDX49, ENSG00000213999, PBX4, ZNF14, ENSG00000266904, ZNF56P, ENSG00000269107, ENSG00000283201, AC092329.4, C19orf12, ENSG00000289030, ZNF507, DPY19L3, DPY19L3-DT, RHPN2, ENSG00000289378, CEBPG, GARRE1, ZNF599, GRAMD1A, FXYD5, RBM42, KMT2B,
APLP1, NFKBID, SDHAF1, POLR2I, CATSPERG, PSMD8, ACTN4, RPS16, DYRK1B, C19orf47, PRX, SERTAD3-AS1, BLVRB, NUMBL, ITPKC, B9D2, ARHGEF1, PHLDB3, ZNF575, ETHE1, ZNF576, SRRM5, CADM4, SMG9, ZNF45,
CLPTM1, CLASRP, TRAPPC6A, PPP1R13L, ERCC1, QPCTL, SNRPD2, ENSG00000279407, CCDC61, HIF3A, ENSG00000279161, DACT3, DACT3-AS1, PRKD2, NPAS1, TMEM160, BBC3, DHX34, ENSG00000288827, LMTK3, DHDH, LIN7B, TRPM4, KLK4, ENSG00000268889,
ZNF841, ZNF616, ZNF836, ENSG00000267827, AC010320.1, ZNF808, ZNF83, LOC122539214, ZNF816, ZNF816-ZNF321P, ZNF160, LENG9, EPS8L1, ENSG00000267110, DNAAF3, LOC124904795, SYT5, ZNF580, U2AF2, EPN1, AC008735.2, ZNF787, ZFP28, ZFP28-DT, ZNF543,
ZNF134, A1BG-AS1, ENSG00000268230, ZNF497, ENSG00000252211, ENSG00000269054, ZNF584, ENSG00000232098, ZNF324B, ZNF324, SLC27A5, TRIM28, MZF1, TMEM18, TMEM18-DT, RNASEH1, RNASEH1-DT, ENSG00000286905, TAF1B, GRHL1, RRM2, LPIN1, TRIB2, DDX1, LINC01376,
MIR4757, HS1BP3, UBXN2A, WDCP, FKBP1B, PFN4, ASXL2, HADHA, HADHB, DPYSL5, MAPRE3, KHK, SLC5A6, ATRAID, CAD, EIF2B4, SNX17, SPAST, BIRC6, TTC27, FEZ2, CDC42EP3, EML4, ZFP36L2, LINC01126,
EPAS1, PIGF, TTC7A, MCFD2, ERLEC1, ENSG00000115239, CCDC88A, PAPOLG, AHSA2P, USP34, USP34-DT, XPO1, B3GNT2, ENSG00000289943, PELI1, SERTAD2, CEP68, LINC02245, RAB1A, ACTR2, ENSG00000273763, AAK1, MXD1, TIMCC, AC022201.2,
ENSG00000277764, NAGK, AC007881.3, SPR, RAB11FIP5, AC010913.1, SMYD5, STAMBP, BOLA3, BOLA3-DT, MOB1A, RTKN, PCGF1, DOK1, LOXL3, SEMA4F, TGOLN2, ENSG00000290110, POLR1A, PTCD3, STARD7, ENSG00000204685, NCAPH, VWA3B, AC079447.1,
C2orf15, TBC1D8, TBC1D8-AS1, MRPS9, MRPS9-AS2, LIMS1, GCC2-AS1, CCDC138, NPHP1, BCL2L11, MERTK, POLR1B, ENSG00000237753, TMEM177, PTPN4, EPB41L5, TMEM185B, RALB, TSN, POLR2D, LINC02572, ENSG00000286957, FAM168B, SMPD4BP, MZT2A,
R3HDM1, ZRANB3, ORC4, MBD5, RIF1, ARL5A, FMNL2, UPP2, GCA, TTC21B, DLX2, DLX2-DT, ITGA6, CDCA7, GPR155, ENSG00000226853, MTX2, AC079305.1, PLEKHA3, MYO1B, MYO1B-AS1, COQ10B, MOB4, C2orf69, LOC101927687,
SGO2, BZW1, BZW1-AS1, CLK1, NDUFB3, HYCC2, ALS2, FZD7, AC069148.1, FAM117B, ABI2, KLF7, MIR7845, ENSG00000223725, CREB1, IDH1, IDH1-AS1, RPE, BARD1, SNHG31, TMBIM1, CDK5R2, NHEJ1, CNPPD1, MIR153-1,
GMPPA, AC053503.5, EPHA4, AC079834.2, CUL3, SLC19A3, TRIP12, NUCLEOLIN, HJURP, AGAP1, GBX2, UBE2F, UBE2F-SCLY, IFT54, NDUFA10, GPC1, PPP1R7, PASK, STK25, RAD21L1, PTPRA, DNAAF9, CDC25B, PRNP, CDS2,
GPCPD1, ENSG00000229766, TMX4, ANKEF1, DSTN, DTD1, RALGAPA2, NXT1, ENSG00000234832, LINC01431, APMAP, AL035661.2, ABHD12, GINS1, ENSG00000289875, ID1, POFUT1, PLAGL2, DNMT3B, MAPRE1, SNTA1, TRPC4AP, ENSG00000235214, EIF6, GDF5,
CEP250, AL035420.1, TGIF2, RAB5IF, SACK1D, DHX35, ENSG00000261431, AL023803.3, MAFB, LPIN3, SRSF6, ENSG00000288000, L3MBTL1, TTPAL, YWHAB, AL008725.1, TNNC2, SNX21, CTSA, NEURL2, PLTP, ZNF335, CSE1L, CSE1L-DT, SLC9A8,
RNF114, ZNF217, VAPB, GNAS, NELFCD, ENSG00000285091, ATP5F1E, ENSG00000289837, PRELID3B, ENSG00000289236, RPS21, RPS21-DT, SLCO4A1, NKAIN4, ARFGAP1, PTK6, FNDC11, STMN3, MIR1914, PRPF6, LKAAEAR1, USP25, C21orf91, ATP5PF, GABPA,
TIAM1, MIS18A, DONSON, HLCS, HLCS-AS1, DYRK1A, AP001437.1, AP001437.2, PSMG1, AF129408.1, BRWD1, PRDM15, PFKL, CFAP410, AP001062.2, SLC19A1, ENSG00000288885, PCBP3, MCM3AP, YBEY, TMEM121B, HDHD5, HDHD5-AS1, BCL2L13, UFD1,
CDC45, PRODHLP, ENSG00000284130, YPEL1, PPM1F, GUSBP11, ENSG00000290440, CHCHD10, DERL3, SPECC1L, ENSG00000215464, SPECC1L-ADORA2A, SNRPD3, GUCD1, GGT1, KIAA1671, Z99774.1, MIATNB, ENSG00000275942, ENSG00000276991, AP1B1, ENSG00000290778, SF3A1, CCDC157, SLC35E4,
LIMK2, EIF4ENIF1, AL096701.4, ENSG00000230866, TIMP3, TOM1, AL008635.1, MCM5, AL022313.2, PDXP-DT, PLA2G6, MAFF, JOSD1, GTPBP1, CBX7, RPL3, MIEF1, SGSM3, MRTFA, EP300-AS1, TEF, POLR3H, NAGA, Z99716.2, SMDT1,
TCF20, ENSG00000182057, SERHL, TTLL1, TTLL12, RTL6, PRR5, PRR5-ARHGAP8, PPARA, CDPF1, ENSG00000289858, TTC38, TRMU, ZBED4, ALG12, CRELD2, TRABD, HDAC10, PPP6R2, SBF1, SCO2, SYCE3, CHKB, CHKB-DT, ARSA,
ENSG00000289244, TRNT1, CRBN, BHLHE40, BRPF1, TADA3, ARPC4, ARPC4-TTLL3, ATG7, RAF1, ENSG00000290072, IQSEC1, CHCHD4, TMEM43, XPC, LSM3, RBSN, ENSG00000289750, SH3BP5, ANKRD28, AC090945.1, SGO1, ENSG00000231304, RPL15, TOP2B,
MIR4442, SLC4A7, DYNC1LI1, GLB1, TMPPE, CRTAP, LRRFIP2, ENSG00000290046, ACAA1, ACVR2B, SCN11A, WDR48, EIF1B, ENTPD3-AS1, ULK4, TCAIM, AC104187.1, KIAA1143, KIF15, EXOSC7, ZDHHC3, LARS2, ALS2CL, TMIE, PTPN23,
PTPN23-DT, CSPG5, SMARCC1, DHX30, MAP4, CCDC51, TMA7, SHISA5, NCKIPSD, IP6K2, KLHDC8B, INKA1, CISH, RBM15B, TEX264, LOC124906237, ABHD14B, ACY1, POC1A, NISCH, GNL3, PBRM1, TKT, DENND6A, DENND6A-DT,
SLC25A26, TOMM70, LNP1, TFG, PCNP, ZBTB11, ZBTB11-AS1, NFKBIZ, PHLDB2, C3orf52, RABL3, GTF2E1, MIX23, MYLK, ZNF148, ENSG00000289324, FAM86JP, LINC02614, AC092903.2, ALG1L1P, SLC41A3, SLC41A3-AS1, ZXDC, MCM2, ABTB1,
RNU2-37P, RUVBL1-AS1, HMCES, AC137695.3, FAM86HP, ENSG00000249846, NPHP3, NPHP3-AS1, NPHP3-ACAD11, CDV3, AMOTL2, MSL2, STAG1-DT, NME9, SLC25A36, ATR, HPS3, P2RY1, SLC33A1, ENSG00000284952, LOC105374174, ENSG00000240875, AC092944.1, PPM1L, ENSG00000260572,
SKIL, TNIK, ENSG00000279673, ZNF639, MCCC1, AP2M1, VWA5B2, ALG3, EEF1AKMT4, EEF1AKMT4-ECE2, CAMK2N2, PSMD2, POLR2H, EPHB3, TPRG1, ENSG00000234076, ENSG00000289385, ATP13A3, ENSG00000233058, TNK2, ENSG00000289747, RNF168, PIGX, CEP19, PCGF3-AS1,
DGKQ, IDUA, MAEA, FAM53A, SLBP, TACC3, TMEM129, FGFR3, ZFYVE28, RNF4, FAM193A, ADD1, LRPAP1, FAM86EP, ENSG00000253917, LYAR, ZBTB49, STX18, STX18-AS1, JAKMIP1-DT, TADA2B, CFAP184, AFAP1, LOC389199, ABLIM2,
ENSG00000290015, ACOX3, RAB28, CPEB2-DT, LAP3, PACRGL, ANAPC4, SMIM20, STIM2, STIM2-AS1, PGM2, FAM114A1, MIR574, RFC1, APBB2, ATP8A1, ENSG00000260519, COMMD8, LOC107986277, NIPAL1, CNGA1, TMEM165, SRD5A3-AS1, EXOC1, PAICS,
PPAT, SPMAP2L, GRSF1, MOB1B, MOB1B-AS1, MTHFD2L, AC093677.2, RCHY1, THAP6, NUP54, ENSG00000286074, FAM47E, CCNI, ENSG00000289496, CNOT6L, ENSG00000289379, ENSG00000284516, COPS4, ABRAXAS1, PPM1K, PPM1K-DT, CCSER1, METAP1, H2AZ1, MANBA,
UBE2D3, ENSG00000246560, GSTCD, INTS12, CYP2U1-AS1, HADH, CASP6, BBS12, ENSG00000224786, JADE1, ENSG00000288785, RAB33B, RAB33B-AS1, PRMT9, SH3D19, FBXW7, MIR4453HG, MIR4453, ETFDH, C4orf46, TMEM192, PALLD, ENSG00000198948, ING2-DT, SLC25A4,
SNX25, CCDC110, ENSG00000249679, CYP4V2, FLJ38576, ZDHHC11B, LOC124906471, BRD9, TRIP13, LPCAT1, ICE1, ICE1-DT, MED10, ENSG00000287031, NSUN2, SRD5A1, TENT4A, ANKRD33B, MTMR12, ZFR, SUB1, RAD1, BRIX1, NADK2, PRKAA1,
ENSG00000288911, RPL37, ZBTB35, HMGCS1, SETD9, GPBP1, ENSG00000289152, ENSG00000269961, MAST4, PIK3R1, MRPS27, ENC1, CERT1, POLK, POC5, IQGAP2, MTX3, SERINC5, ENSG00000288741, MSH3, DHFR, ATG10, RPS23, XRCC4, TMEM167A,
RASA1, CCNH, ENSG00000285190, POLR3G, MBLAC2, MIR2277, ENSG00000287180, ELL2, AC104123.1, RGMB, ENSG00000224032, SNORA13, DCP2, SEMA6A, SEMA6A-AS2, DTWD2, DMXL1, ENSG00000249494, HSD17B4, SRFBP1, SNX2, ALDH7A1, LMNB1, LMNB1-DT, CDC42SE2,
P4HA2, ZCCHC10, ENSG00000287054, TCF7, JADE2, HNRNPA0, BRD8, KIF20A, CDC23, EGR1, UBE2D2, PURA, CYSTM1, ANKHD1, ANKHD1-EIF4EBP3, APBB3, SLC35A4, MIR6831, WDR55, FCHSD1, DELE1, ARHGAP26, ADRB2, CSNK1A1, PPARGC1B,
RPS14, TNIP1, ENSG00000289970, GM2A, EBF1, CCNG1, ENSG00000254186, PANK3, RANBP17, FBXW11, ENSG00000288799, LOC105377730, RPL26L1, RPL26L1-AS1, BOD1, KIAA1191, CLTB, TSPAN17, RAB24, PRELID1, MXD3, DBN1, DDX41, B4GALT7, HNRNPH1,
GFPT2, ZFP62, TRIM41, WRNIP1, CDYL-AS1, FARS2, LYRM4, SNRNP48, TFAP2A-AS2, TMEM14C, MAK, TMEM170B, SIRT5, RANBP9, MCUR1, JARID2, DTNBP1, FAM8A1, ENSG00000286885, DEK, MBOAT1, ENSG00000227803, LINC02828, CARMIL1, LINC02980,
H2BC6, ENSG00000283064, GABBR1, HLA-F-AS1, ENSG00000273340, PRR3, GNL1, ABCF1, ENSG00000290047, NRM, TUBB, FLOT1, ENSG00000272273, MICA, NFKBIL1, ATP6V1G2, DDAH2, ZBTB12, AGPAT1, GPSM3, PSMB9, TAP1, BRD2, HSD17B8, KIFC1,
PHF1, ZBTB9, ENSG00000274259, BAK1, SMIM29, SMIM29-AS1, RPS10, RPS10-NUDT3, ANKS1A, SRPK1, RNF8, CCDC167, FRS3, ENSG00000124593, PRICKLE4, KLHDC3, MEA1, CUL7, ZNF318, ENSG00000287055, XPO5, POLH, MAD2L1BP, GTPBP2, HSP90AB1,
NFKBIE, SUPT3H, CD2AP, ENSG00000270761, PAQR8, TRAM2, TRAM2-AS1, RAB23, PTP4A1, AL135905.1, LOC128125822, TTK, BCKDHB, TENT5A, UBE3D, CYB5R4, TBX18, CASP8AP2, MAP3K7, MANEA, MANEA-DT, UFL1, ENSG00000233797, POU3F2, FBXL4,
ASCC3, ENSG00000260000, MTRES1, OSTM1, AFG1L, CEP57L1, MICAL1, ZBTB24, ZBTB24-DT, WASF1, CDC40, DSE, CEP85L, MAN1A1, AL078600.1, HEY2, HEY2-AS1, PTPRK, ENSG00000289190, SLC18B1, SGK1, IFNGR1, AIG1, GINM1, KATNA1,
LRP11, ULBP2, ULBP1, ULBP3, MTHFD1L, ARID1B, SERAC1, GTF2H5, DYNLT1, RSPH3, TAGAP-AS1, ACAT2, SOD2-OT1, MAP3K4, MAP3K4-AS1, QKI, ENSG00000270419, PDCD2, PDGFA, GET4, MICALL2, ENSG00000225981, ELFN1, NUDT1, MRM2,
ENSG00000286192, EIF3B, CHST12, SDK1, AP5Z1, AIMP2, PMS2, AC004895.1, CYTH3, KDELR2, INTS15, GLCCI1, AHR, LOC101927609, ENSG00000283321, SPMIP4, LINC02981, SKAP2, PLEKHA8, ZNRF2, LSM5, RP9P, FKBP9, NT5C3A, ANLN,
STARD3NL, RALA, AC004837.4, C7orf25, POLD2, OGDH, H2AZ2-DT, PURB, AC004854.2, UPP1, CCT6P1, LINC03006, CCT6A2P, GUSB, LOC100996437, ENSG00000289177, GTF2IRD1P1, TYW1B, TBL2, MLXIPL, LIMK1, GTF2IRD1, HSPB1, PCLO, RUNDC3B,
DBF4, SLC25A40, CFAP69, ENSG00000289836, PON2, SLC25A13, ARPC1B, ATP5MF, ATP5MF-PTCD1, ZNF789, ZNF394, ZKSCAN5, ZSCAN21, COPS6, ZCWPW1, NYAP1, AC092849.3, ACTL6B, EPHB4, SRRT, VGF, ORAI2, ENSG00000228393, DOCK4, ZNF277,
LOC128031837, ENSG00000288640, TMEM168, SAMTOR, WASL, WASL-DT, IMPDH1, HILPDA, HILPDA-AS1, ENSG00000273184, CALU, CCDC136, SMO, STRIP2, UBE2H, ENSG00000244036, CYREN, AC083862.3, CREB3L2, AGK, AGK-DT, GSTK1, ZNF775, LOC728743, ABCF2,
ABCF2-H2BK1, XRCC2, RNF32, RNF32-DT, ERICH1, FAM86B3P, NEIL2, LONRF1, DLC1, VPS37A, CNOT7, REEP4, C8orf58, DPYSL2, RNU6-1276P, ESCO2, EXTL3, WRN, PURG, RNF122, ZNF703, PLPBP, EIF4EBP1, ASH2L, GOLGA7,
POLB, FNTA, UBE2V2, LYPLA1, TGS1, TMEM68, BPNT2, RAB2A, ENSG00000251396, YTHDF3, ENSG00000270673, TERF1, AC103952.1, LINC01607, CPNE3, OSGIN2, LOC124906712, TRIQK, PDP1, MIR378D2HG, VIRMA, VIRMA-DT, INTS8, MTDH, AP002982.2,
POP1, RIDA, STK3, OSR2, AC016877.3, YWHAZ, LOC101927245, ATP6V1C1, AP003550.1, SLC25A32, DCAF13, OXR1, ENSG00000253582, EXT1, C8orf76, ZHX1, FAM91A1, TMEM65, LRATD2, PHF20L1, ST3GAL1, ENSG00000261220, ENSG00000289050, AC083843.2, CHRAC1,
DENND3, LINC00051, ARC, GLI4, TOP1MT, RHPN1, ZC3H3, RN7SKP175, AC067930.8, PYCR3, SCRIB, NRBP2, GRINA, CYC1, DGAT1, TONSL, SLC33A2, ARHGAP39, ZNF34, MIR6850, ZNF250, C8orf33, KANK1, CDC37L1, CDC37L1-DT,
AK3, RCL1, UHRF2, GLDC, MAHAC, KDM4C, PSIP1, DENND4C, FOCAD, FOCAD-AS1, TZMP1, UBE2R2, NUDT2, KIF24, LOC730098, ENSG00000261215, FANCG, UNC13B, ENSG00000288586, CCDC107, RMRP, TPM2, CREB3, TLN1, MIR6853,
RECK, CLTA, AL512604.3, EBLN3P, GRHPR, DCAF10, ABHD17B, GCNT1, CEP78, ENSG00000289440, ISCA1, SPIN1, LOC124902204, SPTLC1, IPPK, NINJ1, SLC71A2, ENSG00000158169, PRXL2C, ZNF782, CTSV, TSTD2, NCBP1, TBC1D2, TGFBR1,
FSD1L, CTNNAL1, LPAR1, HSDL2, SNX30, SNX30-DT, WDR31, ALAD, RGS3, KIF12, AL138895.1, C5, GSN, LHX6, RABGAP1, ENSG00000286718, RABEPK, ENSG00000229582, TTC16, SH2D3C, FPGS, BBLN, CIZ1, ODF2, GLE1,
SET, PKN3, TBC1D13, NUP188, DOLK, MIGA2, IER5L, ENSG00000288956, FUBP3, PRRC2B, AK8, SPACA9, TSC1, RALGDS, SURF6, MRPS2, PIERCE1, CAMSAP1, ENSG00000238058, DNLZ, NOTCH1, NALT1, MIR4674, AGPAT2, TMEM141,
ENSG00000272896, ENSG00000272679, ENSG00000284341, SAPCD2, TUBB4B, NELFB, ENTPD8, MRPL41, DPH7, EHMT1, ARRDC1-AS1, GTPBP6, CD99P1, MIR6089, LINC03112, CD99, MOSPD2, FANCB, CLTRN, ENSG00000285602, CA5BP1, CDKL5, RPS6KA3, SMS, PRDX4,
PDK3, POLA1, DYNLT3, RPGR, MED14, ENSG00000234636, ENSG00000288759, USP11, ELK1, UXT, UXT-AS1, PORCN, PORCN-DT, EBP, ENSG00000286268, TBC1D25, PQBP1, TIMM17B, OTUD5, ENSG00000288908, ENSG00000289245, KANTR, AL591212.1, PHF8, GNL3L,
ZMYM3, APOOL, FAM199X, WDR44, SEPTIN6, ENSG00000279601, ZDHHC9, ZNF280C, HPRT1, PABIR3, RTL8A, SMIM10L2B, SMIM10L2A, SLC9A6, FMR1, FMR1-AS1, ENSG00000274086, IDS, CD99L2, NSDHL, CETN2, ENSG00000063587, TMEM187, MECP2, FLNA,
ATP6AP1, ATP6AP1-DT, G6PD, ENSG00000225880, LINC01128, ENSG00000230021, VWA1, SLC35E2B, GNB1, GNB1-DT, PRKCZ-DT, FAAP20, MORN1, RER1, PANK4, RPL22, PLEKHG5, THAP3, SPSB1, PIK3CD, KIF1B, DISP3, AGTRAP, FBXO42, SZRD1,
CROCCP3, ATP13A2, ENSG00000288636, SDHB, RCC2, UBR4, EMC1-AS1, CAPZB, PINK1, MIR6084, SH2D5, AL663074.1, ECE1, LINC00339, LINC01635, ENSG00000289694, C1QC, KDM1A, TEX46, HNRNPR, ZNF436, ZNF436-AS1, STPG1, RCAN3, RUNX3,
RSRP1, AL031432.3, TMEM50A, ENSG00000259984, LDLRAP1, MAN1C1, PIGV, SLC9A1, CD164L2, AHDC1, ENSG00000289291, PEF1, ENSG00000235790, AC114488.3, ENSG00000290045, ENSG00000254553, ZBTB8B, SMIM12, SFPQ, AGO3, MAP7D1, MTF1, HEYL, PPIE, CCDC30,
PPIH, CDC20, CDC20-DT, ENSG00000288772, KIF2C, RPS8, EIF2B3, UROD, POMGNT1, ATPAF1, EPS15, TUT4, COA7, ZYG11B, CZIB, CZIB-DT, PARS2, HSD52, FGGY, HOOK1, NFIA, ALG6, CACHD1, AK4, GADD45A,
GNG12, SRSF11, LRRIQ3, FPGT, FPGT-TNNI3K, CTBS, ENSG00000284882, SSX2IP, SH3GLB1, CLCA4-AS1, LMO4, KYAT3, RBMXL1, LRRC8B, AL596214.1, RPAP2, GLMN, FNBP1L, MIR760, AL049796.1, ARHGAP29-AS1, TLCD4, TLCD4-RWDD3, WDR47, TMEM167B
